Organism: Homo sapiens
Source: miEAA, TransmiR Transcription factors precursor

microRNAs (256):
hsa-mir-6802 hsa-mir-7974 hsa-mir-25 hsa-mir-922 hsa-mir-30c-1 hsa-mir-550a-1 hsa-mir-765 hsa-mir-7854 hsa-mir-6816 hsa-mir-612 hsa-mir-101-2 hsa-mir-548b hsa-mir-1296 hsa-mir-5001 hsa-mir-7155 hsa-mir-3909 hsa-mir-1914 hsa-mir-93 hsa-mir-4633 hsa-mir-5585 hsa-mir-4444-1 hsa-mir-5090 hsa-mir-6787 hsa-mir-574 hsa-mir-1200
hsa-mir-4804 hsa-mir-1302-11 hsa-mir-1825 hsa-mir-558 hsa-mir-4315-2 hsa-mir-29c hsa-mir-548k hsa-mir-6504 hsa-mir-1225 hsa-mir-6512 hsa-mir-647 hsa-mir-718 hsa-mir-6782 hsa-mir-941-1 hsa-mir-628 hsa-mir-4639 hsa-mir-6803 hsa-mir-1908 hsa-mir-4519 hsa-mir-486-1 hsa-mir-664a hsa-mir-6775 hsa-mir-4668 hsa-mir-664b hsa-mir-3178
hsa-mir-7976 hsa-mir-6776 hsa-mir-6798 hsa-let-7i hsa-mir-3651 hsa-mir-593 hsa-mir-6777 hsa-mir-4489 hsa-mir-3191 hsa-mir-6770-3 hsa-mir-4688 hsa-mir-6734 hsa-mir-3684 hsa-mir-6859-3 hsa-mir-30e hsa-mir-6830 hsa-mir-1238 hsa-mir-4522 hsa-mir-103a-1 hsa-mir-3138 hsa-mir-3199-2 hsa-mir-6770-1 hsa-mir-3620 hsa-mir-586 hsa-mir-5706
hsa-mir-3188 hsa-mir-210 hsa-mir-6789 hsa-mir-6866 hsa-mir-4732 hsa-mir-6849 hsa-mir-6865 hsa-mir-1322 hsa-mir-5787 hsa-mir-6835 hsa-mir-4766 hsa-mir-5091 hsa-mir-6767 hsa-mir-6511b-1 hsa-mir-378a hsa-mir-6882 hsa-mir-29b-2 hsa-mir-5684 hsa-mir-6859-1 hsa-mir-3180-3 hsa-mir-4485 hsa-mir-6864 hsa-mir-5188 hsa-mir-6840 hsa-mir-639
hsa-mir-17 hsa-mir-10392 hsa-mir-4512 hsa-mir-941-5 hsa-mir-4749 hsa-mir-3128 hsa-mir-6759 hsa-mir-590 hsa-mir-6755 hsa-mir-3163 hsa-mir-6514 hsa-mir-548h-3 hsa-mir-941-4 hsa-mir-4657 hsa-mir-6508 hsa-mir-6848 hsa-mir-939 hsa-mir-3180-1 hsa-mir-7855 hsa-mir-6741 hsa-mir-5690 hsa-mir-11401 hsa-mir-6743 hsa-mir-4315-1 hsa-mir-941-3
hsa-mir-324 hsa-mir-4646 hsa-mir-6124 hsa-mir-9901 hsa-mir-301b hsa-mir-5004 hsa-mir-4745 hsa-mir-1183 hsa-mir-576 hsa-mir-3180-5 hsa-mir-1199 hsa-mir-1538 hsa-mir-6740 hsa-mir-1234 hsa-mir-4252 hsa-mir-4422 hsa-mir-3614 hsa-mir-3917 hsa-mir-6796 hsa-mir-6861 hsa-mir-451a hsa-mir-4660 hsa-mir-1278 hsa-mir-1303 hsa-mir-153-1
hsa-mir-4653 hsa-mir-12136 hsa-mir-663a hsa-mir-6079 hsa-mir-4484 hsa-mir-4448 hsa-mir-19b-1 hsa-mir-144 hsa-mir-6845 hsa-mir-4755 hsa-mir-550a-2 hsa-mir-320a hsa-mir-6804 hsa-mir-877 hsa-mir-607 hsa-mir-12127 hsa-mir-335 hsa-mir-4515 hsa-mir-7161 hsa-mir-937 hsa-mir-4729 hsa-mir-1184-1 hsa-mir-3177 hsa-mir-4644 hsa-mir-1255b-2
hsa-mir-6855 hsa-mir-6125 hsa-mir-1229 hsa-mir-6511a-1 hsa-mir-6732 hsa-mir-4651 hsa-mir-591 hsa-mir-3922 hsa-mir-5697 hsa-mir-4723 hsa-mir-5581 hsa-mir-1273h hsa-mir-4761 hsa-mir-4726 hsa-mir-12122 hsa-mir-4738 hsa-mir-636 hsa-mir-10399 hsa-mir-3618 hsa-mir-4467 hsa-mir-19a hsa-mir-6881 hsa-mir-4498 hsa-mir-130b hsa-mir-185
hsa-mir-6772 hsa-mir-1302-3 hsa-mir-941-2 hsa-mir-1237 hsa-mir-20a hsa-mir-4666a hsa-mir-3662 hsa-mir-1205 hsa-mir-7107 hsa-mir-33a hsa-mir-4706 hsa-mir-6728 hsa-mir-6748 hsa-mir-6739 hsa-mir-1236 hsa-mir-6769a hsa-mir-3115 hsa-mir-635 hsa-mir-3150a hsa-mir-6070 hsa-mir-3615 hsa-mir-648 hsa-mir-3942 hsa-mir-505 hsa-mir-4734
hsa-mir-26b hsa-mir-6132 hsa-mir-1244-1 hsa-mir-1273c hsa-mir-1227 hsa-mir-1302-2 hsa-mir-92a-1 hsa-mir-219a-1 hsa-mir-661 hsa-mir-18a hsa-mir-4470 hsa-mir-4677 hsa-mir-1302-5 hsa-mir-1302-10 hsa-mir-106b hsa-mir-4774 hsa-mir-33b hsa-mir-126 hsa-mir-762 hsa-mir-4779 hsa-mir-3190 hsa-mir-3121 hsa-mir-1306 hsa-mir-5695 hsa-mir-6825
hsa-mir-4658 hsa-mir-6836 hsa-mir-3680-2 hsa-mir-3175 hsa-mir-4292 hsa-mir-583

microRNA set: CCNT2
